Organism: Homo sapiens
Source: DisGeNET, all sources
Class: Finding

Score 0.1 to 0.3 (11):
ABCA4, FOXC1, MYO5A, PAX6, PRPH2, ELOVL4, PROM1, AP3D1, CNGB3, TRIM44, SLC24A5

Disease: Aplasia/Hypoplasia of the macula
UMLS: C4024742
